# ZNF544 (zinc finger protein 544)

Organism: Homo sapiens
Source: ChEA3, Enrichr query co-occurrence library
Content: the 300 genes that most often appear with the factor in gene lists submitted for enrichment analysis

Co-occurring genes (298):
EGR1, LRIG1, BHLHE40, POLR1G, NCOA3, HOOK2, PMAIP1, PKN1, AURKB, PXDN, HOOK1, EPRS1, POLR1B, ZNF91, SERPINB8, ZNF329, MELTF, ZNF551, ZSCAN18, CHEK2, PDPK1, TRAF3, GNPDA1, ETS2, ZIK1,
PODXL, CCND1, ZNF594, PIGU, ZNF772, ZNF493, FEM1C, ZNF260, ZNF529, ITM2C, BCL11A, ZNF528, CXCL10, SMIM29, ZNF268, SAMD9, IFI6, CELSR1, ZNF83, COLEC11, TXNIP, HERC5, FGFR1, ZNF256, SRCAP,
APOL6, MX1, STAT1, ZNF107, ZNF470, CHD6, FZD9, PFAS, ZNF134, DDIT4, CD44, DNPEP, DDR2, PRKCSH, DUSP5, ZNF141, FANCA, ZFP82, ZNF605, ZNF607, FHL2, ERBB3, MRPS7, PLPPR3, SP100,
RRM2, MCM4, ZNF606, ZNF253, ZNF845, CDKN1A, GLS2, TENT5A, ABCB1, TWNK, SLC38A1, LPAR1, DHX15, CENPF, ATF3, PDE4DIP, DLEC1, ZNF302, IFIT3, ZNF274, ZNF682, MCM3, IGF1R, RHOB, DUSP12,
AHNAK, IFITM1, ZNF776, ZNF649, IFI44L, SGK3, CKS2, HMGA1, MAP7, ZNF616, ZNF525, DST, CCNB1, NEDD4L, IFIT2, NIBAN1, DTL, RNF125, RNF213, ZNF585B, ZNF586, ISG15, SLC7A1, SOX4, IFIT1,
SYNE2, HHAT, KLF4, POPDC1, MTHFD1, MTCL1, ZNF345, PCDHGA5, LAMP3, ZNF331, ZNF573, PRSS23, ZNF814, IFIH1, RNF4, TPM1, MSH2, TRIM22, ZNF75A, ZNF700, ADM, MDM2, MSH6, ZNF248, ZNF117,
ZNF43, CFLAR, PARP1, SLC7A5, SGK1, GDF15, ELOVL6, MRPS12, ZMYND11, NSD1, VCAN, LONP1, ZNF420, DDX60L, ZNF577, ZNF567, CTDSP2, AIF1L, SEL1L3, FOS, ZNF788P, ZNF93, BTG2, RGS2, NAV2,
PITRM1, PLK2, ADD3, ABLIM1, ZNF701, ZNF320, DAPK1, TUBA4A, ITGA6, THBS1, CDC20, UNG, DHX8, CTBP2, EFNB2, STC2, ENC1, IER3, ZNF226, ZNF160, ZNF626, ZNF264, CHD7, CHD9, GINS4,
ZFP90, GTPBP4, CARMIL1, ZNF85, ZNF195, ZNF614, LMO7, ZNF121, ZNF232, ZNF680, BMAL2, LSR, DUSP6, KLF6, TNFRSF21, POLR2D, ZNF480, ZNF239, GADD45B, CHML, HNRNPU, HECA, LRBA, PEG10, MGST1,
CITED2, CAVIN1, LITAF, SAMHD1, VSIG2, RORA, ZFP36L1, ZNF227, ZNF33B, PRNP, CCN1, NFIA, RBM47, CCND2, ETS1, FDFT1, TRIB1, SOAT2, ZNF84, ZNF721, ZNF28, DHFR, CYFIP2, BIRC5, EIF5,
MYOF, ZNF33A, OAS1, MT1X, PARP12, SERBP1, LDLR, APEX1, TSC22D1, ST3GAL1, LGALS1, RRP1B, ZFP36L2, FEN1, SKA3, ZNF468, ZNF266, PPP1R15A, RRP15, CCNE2, CAV1, INPP4B, ICE2, PHACTR2, PHLDA1,
IFI16, ZNF559, TRIM14, DNAJB6, ASNS, REPS2, VEGFA, CYP1B1, ZNF880, TBC1D8, ATIC, PKP4, SEPHS1, FOXM1, MLF2, ZC3H4, IRS2, SORL1, TCF7L1, B3GNT2, CCL5, BASP1, EIF4B
